GO term: nucleotide-excision repair
Species: Arabidopsis thaliana
Database: Gene Ontology annotations
Description: A DNA repair process in which a small region of the strand surrounding the damage is removed from the DNA helix as an oligonucleotide. The small gap left in the DNA helix is filled in by the sequential action of DNA polymerase and DNA ligase. Nucleotide excision repair recognizes a wide range of substrates, including damage caused by UV irradiation (pyrimidine dimers and 6-4 photoproducts) and chemicals (intrastrand cross-links and bulky adducts).
Identifier: GO:0006289
Synonyms: NER; pyrimidine-dimer repair, DNA damage excision
Parent terms: is a DNA repair
Child terms with annotated genes: pyrimidine dimer repair by nucleotide-excision repair (1); transcription-coupled nucleotide-excision repair (6); nucleotide-excision repair, preincision complex assembly (3); nucleotide-excision repair, DNA gap filling (5); nucleotide-excision repair involved in interstrand cross-link repair (1)
Aspect: biological process
Evidence codes: IBA biological aspect of ancestor; IDA direct assay; IEA electronic annotation; IGI genetic interaction; IMP mutant phenotype; ISA sequence alignment

Genes annotated directly (9):
- ARP (apurinic endonuclease-redox protein): involved in, IDA PMID:27836324
- AT2G06040 (F-box/LRR protein): acts upstream of or within, IMP PMID:30466592
- AT4G15475 (F-box/RNI-like superfamily protein): acts upstream of or within, IMP PMID:30466592
- AT5G21900 (RNI-like superfamily protein): acts upstream of or within, IMP PMID:30466592
- ERCC1 (nucleotide repair protein): involved in, IBA; IEA
- GTF2H2 (general transcription factor II H2): acts upstream of or within, IGI with SGD:S000003995 PMID:16623910 | involved in, IEA; IBA
- Pol{lambda} (DNA polymerase lambda (POLL)): acts upstream of or within, IMP PMID:21227935
- RAD4 (DNA repair protein Rad4 family): acts upstream of or within positive effect, IMP PMID:29283431 | involved in, IEA; IBA
- UVH1 (Restriction endonuclease, type II-like superfamily protein): acts upstream of or within, IMP PMID:11027708 | involved in, ISA PMID:10758502

Genes annotated directly: involved in, IEA; IBA (6):
AT3G61420, UVH6, UVH3, AT1G18340, AT1G55750, AT4G17020

Genes annotated directly: involved in, IBA (15):
AT1G05120, AT1G20720, AT1G20750, AT1G52950, AT2G05642, AT4G19130, AT5G08110, ATNTH1, NTH2, RPA1A, RPA2, RPA32B, RPA70B, RPA70C, RPA70D

Genes annotated directly: involved in, IEA (10):
- AT1G12400 (Nucleotide excision repair, TFIIH, subunit TTDA)
- AT1G62886 (Nucleotide excision repair, TFIIH, subunit TTDA)
- AT5G16090 (RAD23 UV excision repair family protein)
- OGG1 (8-oxoguanine-DNA glycosylase 1)
- RAD23A (Rad23 UV excision repair protein family)
- RAD23B (Rad23 UV excision repair protein family)
- RAD23C (Rad23 UV excision repair protein family)
- RAD23D (Rad23 UV excision repair protein family)
- XPB1 (DNA repair helicase XPB1-like protein)
- XPB2 (homolog of Xeroderma pigmentosum complementation group B 2)

Further genes annotated to more specific terms (11):
- AT1G19750 (Transducin/WD40 repeat-like superfamily protein)
- AT3G61800 (ENTH/VHS protein)
- AT5G63960 (DNA polymerase delta subunit 1)
- ATCSA-1 (Transducin/WD40 repeat-like superfamily protein)
- ATLIG4 (DNA ligase IV)
- CHR8 (chromatin remodeling 8)
- NRPB9A (RNA polymerases M/15 Kd subunit)
- NRPB9B (RNA polymerases M/15 Kd subunit)
- POLD3 (DNA-directed DNA polymerase)
- TIL1 (DNA polymerase epsilon catalytic subunit)
- TIL2 (DNA polymerase epsilon catalytic subunit)
